Disease: rhizomelic chondrodysplasia punctata type 2
Species: Homo sapiens
Database: Rat Genome Database disease ontology annotations
Description: A rhizomelic chondrodysplasia punctata that has material basis in autosomal recessive inheritance of homozygous or compound heterozygous mutation in the GNPAT gene on chromosome 1q42.2.
Identifier: DOID:0110852
Synonyms: Chondrodysplasia punctata, rhizomelic, due to DHAPAT deficiency; Chondrodysplasia Punctata, Rhizomelic, Due To Dihydroxyacetonephosphate Acyltransferase Deficiency; DHAPAT deficiency; Dihydroxyacetonephosphate acyltransferase deficiency; Glyceronephosphate acyltransferase deficiency; Glyceronephosphate O-Acyltransferase Deficiency
Parent terms: is a rhizomelic chondrodysplasia punctata
Evidence codes: EXP inferred from experiment; IAGP association of genotype and phenotype; ISS sequence or structural similarity

Genes annotated directly (1):
- GNPAT (glyceronephosphate O-acyltransferase): EXP from CTD; IAGP from ClinVar; IAGP from OMIM; 8 more
